tRNA surveillance
Gallus gallus, Gene Ontology annotations

The set of processes involved in identifying and degrading defective or aberrant tRNAs.

Identifier: GO:0106354
Parent terms: is a tRNA decay; is a RNA surveillance
Child terms with annotated genes: TRAMP-dependent tRNA surveillance pathway (5)
Aspect: biological process
Evidence codes: IEA electronic annotation

Genes annotated directly (1):
- TRNT1 (tRNA nucleotidyl transferase 1): involved in, IEA

Further genes annotated to more specific terms (5):
ZCCHC7, EXOSC10, EXOSC2, EXOSC8, EXOSC3
